response to histamine
Sus scrofa, Gene Ontology annotations

Any process that results in a change in state or activity of a cell or an organism (in terms of movement, secretion, enzyme production, gene expression, etc.) as a result of a histamine stimulus. Histamine, the biogenic amine 2-(1H-imidazol-4-yl)ethanamine, is involved in local immune responses as well as regulating physiological function in the gut and acting as a neurotransmitter.

Identifier: GO:0034776
Synonyms: response to histamine stimulus
Parent terms: is a response to nitrogen compound
Child terms with annotated genes: cellular response to histamine (3)
Aspect: biological process
Evidence codes: IEA electronic annotation

Genes annotated directly (2):
- DRD3 (dopamine receptor D3): involved in, IEA
- DRD4 (dopamine receptor D4): involved in, IEA

Further genes annotated to more specific terms (3):
- DIAPH1 (diaphanous related formin 1)
- GABRG2 (gamma-aminobutyric acid type A receptor subunit gamma2)
- GABRB3 (gamma-aminobutyric acid type A receptor subunit beta3)
